Gene list: NCI-SNU-5
Species: Homo sapiens
Database: Harmonizome dataset GDSC Cell Line Gene Expression Profiles
Set type: cell line
Association: gene-cell line associations by differential expression of gene across cell lines
Measurement: gene expression by microarray

High expression (240):
GATAD1, CIDEC, MYO15B, CDHR2, LGALS2, LIPC, AGPAT2, DPY19L1, MGAT4B, CYP51A1, CLCN2, NR5A2, PTPRH, DTX2, CLIP2, SLC15A1, POLR2J, VNN1, NHERF4, SLC16A5, KRIT1, CYP3A5, C1GALT1, PEX1, RBM48,
ABCG5, IBTK, CIB1, NR1I2, ARMC7, SLC7A9, SLC25A13, RAB5C, CALML4, TUBAL3, LRRC1, ANXA13, C8G, CDHR5, ZNHIT1, UNC93B1, ATP5MF, STN1, RTEL1, RIN1, GNB2, CEACAM8, SEMA4G, C4BPB, TMEM176B,
MET, SLC26A3, MRPL23, LIPF, ITGB4, KRT20, SGK2, CYP2W1, P2RY2, ATP6V0A1, CAPZA2, TMC5, ABCG2, CFDP1, TMC7, TMEM176A, FIS1, PLEKHB2, ACE2, TCF7L2, ANGPTL4, PPP2R5B, CMPK1, SLC25A20, SRI,
ADAP1, NTSR1, PON2, EHD1, GUCA2A, SERPINB9, AP1S1, LGALS4, XPNPEP1, PRODH2, MSRA, TM4SF20, TM4SF4, SFXN1, TRIM15, SLCO4A1, SBNO2, SLC39A4, UPK3B, SLC35D2, DCTN5, MYO1A, ANXA10, GCNT3, TES,
YES1, HIBADH, FBP1, RETSAT, AKAP9, AKAP1, MUC13, STEAP1, PSMC2, PLXNB2, MYO7B, TAF9B, IGFBP1, CCT6B, HFE, DDX41, GAL3ST1, SBSPON, PIK3CB, PLEKHA1, GPA33, SLC37A1, MGST2, HSDL2, INPP1,
TRPC6, CDH17, ZNF394, MALL, ANKMY2, CRYL1, VPS50, CYP3A7, IL18, SLC35A3, TRPC1, TNFRSF11A, RAC1, REC8, ARL14, XRCC4, ST3GAL5, SIGIRR, TSPAN3, ANAPC10, MATCAP2, PXN, PLCXD1, UROS, RASSF7,
GALC, CALB2, MMP15, LY6E, WDR44, PBLD, CEACAM1, MAP3K13, SMURF1, ST3GAL2, GTF3C5, MUC3B, MB, BUD31, ADH6, NR0B2, ADRA2B, NOS3, POP7, NMT1, NFE2L1, AHSG, MMP28, TNFRSF1A, B3GNT1,
OTUD4, SCARB1, TEP1, ASL, SLC16A4, BCO1, SERPINB6, CLTB, ALAS1, LASP1, PEX26, GGNBP2, B3GNT3, CPM, NDUFC1, SH3TC1, USH1C, PLS1, MRPS10, CARD10, GLRX, TACO1, SERPINA5, GPD1, ARL6IP5,
HIP1R, TCN2, ALDH3B1, ARHGAP26, FABP1, DPEP1, VPS37B, PRR13, CETN1, ANO3, ESRRB, GPR35, ITPK1, LGR4, ADCYAP1R1, MVP, ATXN7L1, UTS2, OPLAH, SERPINB1, SLC26A6, PPEF2, TBC1D9B, NDRG1, ARHGAP10,
ANPEP, SERTAD2, TRIM10, CRY2, ANXA4, PPP1R14D, KRT8P12, RDH5, TRRAP, MLX, AVL9, SLC6A20, GBP2, ING3, CNGA1

Low expression (167):
PIGV, PUS7L, ITPR1, CHRNA9, RORA, FOLH1, ARID1A, GLUL, TGFB3, LEMD3, GRM7, SCAF8, KCNN2, SRD5A3, ZDHHC18, NCDN, PHLDB1, AMMECR1, PPP1R8, KIAA1654, TAF4B, ZNF287, TMEM39A, TMEM131L, ZNF675,
GPM6B, PON1, ZMYM4, MAP3K4, CRIP2, MGLL, IER5, STOML2, JARID2, ATF4, KIR3DL2, RASSF2, MCTP2, MRPL39, RPS3A, MYO15A, TAB2, KATNA1, IL24, GDAP1, UST, TFAP2B, SPOCK2, S100A12, PPP1R12A,
MIS12, KL, AGTR1, NVL, STARD5, ATP5F1A, TSNAXIP1, FRZB, PSMD10, CEP63, GAS6, BHLHE41, SOD3, TIA1, SHANK2, PWWP2A, WDR70, TUBGCP4, STRN, DUSP21, WNT5A, GREB1, SNHG14, NECTIN3, FNTB,
ALDH8A1, WHR1, SIM1, SNRNP40, MTSS1, MORF4L2, CBLB, SEC22A, AGO3, TRIM46, HNRNPR, CYP2J2, FHL3, USP6, PYGL, GTPBP8, CCNK, SMAD2, MSL2, LTC4S, NCR2, SFRP4, MDFI, TOPORS, MRPL3,
DDOST, PCNX2, ANTXR1, TTTY15, ARRB2, COL7A1, DNM3, AP4S1, ZSCAN32, CEP162, TSHB, TGFBR2, MSC, DUSP11, CCDC91, H4C4, ZNF215, LOC650293, CYP17A1, YTHDF2, KCND1, FKRP, AGO1, MSLN, POU4F1,
USP34, PPM1E, PBX1, BTG1, HNRNPA0, MRPS15, USP21, GNPTAB, MITF, MPHOSPH10, SEMA6B, MASP2, RGS6, ABCC4, VDR, MUC4, APBB2, ALKBH1, STRA6, SPAG7, SRSF4, SCFD1, PAPSS1, ZFHX4, WDR7,
CD86, RPL17, KCNE1, NETO2, SFPQ, ST8SIA1, EMC1, CPSF6, PRPSAP2, MAGEB2, NXT2, MEX3C, CFAP44, SAMSN1, TRPC4, S100A8, ESR2
